positive regulation of interleukin-21 production
Mus musculus, Gene Ontology annotations

Any process that activates or increases the frequency, rate, or extent of interleukin-21 production.

Identifier: GO:0032745
Synonyms: positive regulation of IL-21 production; up regulation of interleukin-21 production; up-regulation of interleukin-21 production; upregulation of interleukin-21 production
Parent terms: is a positive regulation of cytokine production; is a regulation of interleukin-21 production
Regulates: positively regulates interleukin-21 production
Aspect: biological process
Evidence codes: IDA direct assay

Genes annotated directly (2):
- Foxp1 (forkhead box P1): involved in, IDA PMID:24859450
- Il6 (interleukin 6): involved in, IDA PMID:23045607
